Organism: Homo sapiens
Source: Harmonizome dataset Achilles Cell Line Gene Essentiality Profiles
Set type: cell line
Association: gene-cell line associations by sensitivity of cell line to gene knockdown
Measurement: relative cell proliferation

Increased fitness (301):
TECTA ST13 GNAT1 ITGA3 RARB TXNDC5 OLFM1 TSC22D3 CCL21 KCNK10 MTRR CLCA4 CIC PPIH UGCG NR0B2 RCSD1 YME1L1 NRP2 WNT10B KIR2DS4 SLC37A2 PPP2R5A AGPAT2 ULBP1
KIF5A QSOX1 NLK ZNF236 ADSS1 SERPINA12 KRT13 UBL4B BAG6 HOXA10 PIK3CD CUL5 SCD EFHB IKBKG SSBP4 IFNA17 CLCN1 PIN1 IMPG2 PTGS2 RCN1 EPS15L1 MSMO1 ERI1
LRP3 RFC1 OR1S1 PRICKLE4 GLS PAQR6 FRAT1 PLXNA4 URM1 RSPRY1 RGS18 CD72 PLXNA1 SYT7 NME4 NFIB TAS1R2 FXYD7 TAS2R10 TNFSF13B PROC INTS6 VPS28 ALDH1A3 SMPDL3B
TNFSF12 HMGXB4 NDUFA9 APOO DGKA UGT2B28 RNF130 PLA2G2E ADGRE1 DGKH RALGAPA1 RAB19 HSF1 ZSCAN5A PHACTR3 MICU1 PCDHB14 CHST12 STX4 SLITRK4 NQO1 TESK2 OR1S2 TBL1XR1 GATA4
LMO7 PRKAB2 TEC TRPV2 SKAP1 B4GALT2 KRT19 ZRANB1 CLDN14 STIL ROCK2 TNK2 AMDHD1 ADAMTS1 OR1N2 RAB23 RBP2 CAMKV UBAP2 WFDC5 PNP PTCH1 ZNF721 COL14A1 ENAM
PRDX6 TRIM36 CAPN5 STK32A TFCP2L1 TNFRSF17 FBXL20 PIK3R1 TESMIN LY75 KRT12 NECTIN3 ACSL4 HTR2B SLC71A2 SLC34A3 USP40 SGPP1 EFEMP1 ULBP3 CENPF PIP4K2C INSRR SIRT2 RHOJ
IRF9 RASGEF1C AGBL2 ACTL8 ADAMTSL4 THADA CDC37 MAPKAPK2 TGFBR2 BRSK2 HSD17B1 BRWD1 ZNF93 SAFB PPP1R1A NOXA1 SLC25A4 BST1 RLF ZNF208 CCL14 ZBTB25 COXFA4L2 EHBP1 CCNT1
TRIM6 SIAH3 NT5C1B-RDH14 LMNA EPB41 PIN1P1 MOB3A CSTB IL2RA SLC6A7 PRKAR1A ATP1A3 LHB GRHL2 PPT1 PLK2 CRADD CABP1 GK5 IFIT3 SYT10 MED12 ATXN7 CD274 GSC
SEC23B LIG3 CST3 KAT2B ENSA FLT3 IL18R1 ACACB RNF149 SLAMF1 PAPPA PA2G4 FAHD1 GARS1 CKLF-CMTM1 ZNF254 MS4A6A PIK3R6 PYCR2 MKRN1 SHLD2 APOBEC3G PTPRF DSCAML1 ALDH2
ZMYM1 RMC1 RNF7 TRIM31 SPTLC1 GJA1 MRGPRD AHCY MAGI1 PDE6G TRIML1 HTRA4 CXCR1 MYLK3 ABCC11 MDK CCL25 TOP1 FOSB GALNT6 HNRNPH1 CKS2 USP34 EPCAM A2ML1
UCK1 CCL26 ZC3HC1 ITPR3 POU1F1 CX3CR1 ABL1 MTA1 KCNB2 HNRNPR NECAB2 ADPRHL1 APEX1 CRLF3 ARSF BCL2 KIF16B IL36A POLM ALS2CL IRF4 CSK SLC17A4 ST8SIA6 BIRC8
ZNF525 LIMD1 GPR15 MYO18A GPR174 CD3G FBXW7 FER SRM MAP3K21 IFNA16 ANGPT2 PURA GLT8D1 REG3A LYPLAL1 GUK1 CDS1 ACP6 ZNF573 LCN15 UROD USP13 CIRSR SLC34A2
CST11

Decreased fitness (398):
IL10, FANCD2, ALDOA, CHEK1, HES6, PRKCQ, GUSBP4, PPP1R2, SNRPA, PPIA, SEC23A, GNG7, MDFI, LOC650157, GATAD1, ZNF197, TRIP11, NPTXR, KATNB1, RAX2, POLR2K, RRM2, PCDHGA11, STAT3, ARPC2,
LOC256374, SYNCRIP, ALDH1B1, DCST1, FGF12, ACSS1, KIF20A, CHEK2, RPL23AP64, WNT1, FCGR2A, RAD17, PI4KAP2, HTT, NUCB1, XIAP, PHF23, MFNG, ERCC2, TSC22D2, NSMCE1, TRAFD1, PRDM2, ENTPD3, PRKCE,
SNRPB2, ATP1A2, UGT1A1, SALL1, MDH1, RANBP1, TREML2, SPINK1, FUBP1, SPIB, COPA, BUB1B, AP2S1, ARHGAP1, ABCD3, IFNA1, ZNF696, MDC1, TNKS, AK3, DR1, NUP58, THOC6, LUC7L2, POLR2C,
USP18, SLC4A1, PI4KA, SRCAP, PABPC1, IFNA13, MAD2L1, TAF8, GBA1, VTI1A, RPS25, CDC40, ABL2, ZNF207, CACNA2D3, CSF3, MTREX, ELL, IDS, PTH2R, ZNF689, PLA2G3, ELAVL1, RNF168, COX6B2,
TOPBP1, LPGAT1, RAN, TCF20, UBA52, CHEK2P2, OR52B2, CDK9, COPS8, H2AX, SLC12A6, ACOT2, ZNF738, ZNF432, C1QBP, SRP19, HSD17B14, NKIRAS2, GCLM, XPOT, CTNNBL1, VPS11, RPL34, ABCB7, LYRM7,
ARHGAP29, DSTYK, RHCE, FXN, C8A, EBNA1BP2, TOP2A, KAT8, H2AC16, CRELD2, NUP93, PSMF1, ARPIN-AP3S2, CAB39, CASP8AP2, CKAP5, OIP5, NR2E1, NMNAT1, ZNF747, RFC2, CSNK2B, ZNF37A, URI1, AP1G1,
PRPF31, EGR1, MYC, ZC3H18, IFT20, TFG, DDX51, CAMK1D, SMARCB1, ACVRL1, POLR2E, SUPT6H, ZNF84, DLX3, H3C11, S100A6, SDK1, RAB34, MASTL, CLEC4D, GUSBP1, GALNT13, SULT2A1, SMAD5, RRM1,
TPR, ARCN1, PI4KAP1, OTX2, SP2, WEE1, SMU1, PBK, HTR4, B3GNT5, SLC10A3, CSGALNACT1, HDAC10, GTF2A2, ZFP37, EGLN2, GTPBP4, RPAP1, FUS, MCM2, PSMD3, PAPOLG, ZKSCAN1, BAG1, NXF1,
MAP2K4, PCDHGB1, DDOST, H2AC7, CPA1, ACTR2, CERT1, RNF40, RPS15A, E2F3, USP9X, CUL3, H2AC11, OGT, PECAM1, SNW1, SNRNP70, EIF2B5, BIRC5, GTF2F1, TNPO2, POLR2F, CCNK, RBX1, PPME1,
PCSK1, GALK2, PTGES3, METAP2, NCBP1, IGF1, RPA2, SF3A3, PIAS4, POLE, GRM5, ZNFX1, PLD2, MSC, BMP6, BMP3, PPRC1, RPS6KA3, FPGS, PAX8, MIS18BP1, NFKBIA, ADHFE1, ALKBH7, CPA2,
FKBP1A, HUNK, DIDO1, RPTOR, ERVW-1, LEO1, ADRB3, SLC12A5, GRB2, FAM13A, BST2, HLA-DPA1, RPS11, RPS29, ARHGEF4, H2AC4, MMP26, UBL7, NUP98, SLC26A11, DLX1, NTAN1, SCN5A, LIMS1, RAC1,
FRK, EIF4A3, NUP153, MYL7, CTR9, MCM5, DECR1, SOX7, IL17RE, CAMK1, ZNF267, PPWD1, IDE, DUXA, PDE6A, HGS, ATP6V0A4, PRKD1, BRCA1, BIRC6, PCDHGA2, RPL22, SF3A1, YES1, COX7A1,
GMIP, CST4, SIRPA, C8G, SOX30, ETV7, NUP160, NPR2, SNRPB, KIF13B, MMP13, ADCY2, FLCN, MFSD11, CPB2, ADRM1, RBM17, SLC7A1, CRKL, WIF1, GRB10, UBE2L3, SLC33A1, CASR, PPT2,
MYO3A, SF3B3, AURKB, GPX6, DRC8, CSE1L, MERTK, SMARCE1, DMBX1, GUCY2F, EIF4E, RBM19, CNGA1, WWTR1, RAP1B, TAMALIN, NMRAL1, MARK3, GAPDH, DDB1, ATIC, POLE2, BACH2, CLEC3B, SOCS4,
AP2M1, UBE2D1, BBS1, NAA15, NEK2, DAG1, SHOX, TRIM50, LONP1, VILL, ZC3H13, ZFP36L1, MAFF, PSMB3, RAPGEF1, AHCYL1, RND3, RPP38, BMP7, BRD4, EIF3G, PRCP, PRSS33, GFPT1, AANAT,
PNPLA6, VCP, NAE1, GTF3C1, PFN1, SSX1, OR10J1, H2AZ1, SPDEF, MATR3, DHX38, RBM5, OR4D11, CDCA8, JMJD6, DDX52, GJC1, CD96, TRIM49, GCNT2, POLR2A, RNF20, SLC14A2

Set: COV362
cell line derived from ovary (Cancer Cell Line Encyclopedia)
